microRNA set: negative regulation of triglyceride biosynthetic process
Species: Homo sapiens
Database: miEAA, miRPathDB GO Biological process mature

microRNAs (2):
- hsa-miR-32-5p
- hsa-miR-3529-3p
